facial dermatosis
Homo sapiens, Rat Genome Database disease ontology annotations

Skin diseases involving the FACE.

Identifier: DOID:3134
Synonyms: facial dermatoses; Favre Racouchot Syndrome; Nodular Elastoidoses; Nodular Elastoidosis; Nodular Elastoses; Nodular Elastosis
Parent terms: is a skin disease
Child terms with annotated genes: multiple familial trichoepithelioma 1 (1)
Evidence codes: EXP inferred from experiment

Genes annotated directly (1):
- C9 (complement C9): EXP from CTD PMID:11359403

Further genes annotated to more specific terms (1):
- CYLD (CYLD lysine 63 deubiquitinase)
